Organism: Homo sapiens
Source: miEAA, MNDR precursor

microRNAs (410):
hsa-mir-1228, hsa-mir-520c, hsa-mir-1303, hsa-mir-26b, hsa-mir-151b, hsa-mir-23a, hsa-mir-200b, hsa-mir-192, hsa-mir-500a, hsa-let-7c, hsa-mir-20b, hsa-mir-630, hsa-mir-222, hsa-mir-429, hsa-mir-3196, hsa-mir-519c, hsa-mir-608, hsa-mir-191, hsa-mir-1224, hsa-mir-4257, hsa-mir-1287, hsa-mir-1245b, hsa-mir-139, hsa-mir-367, hsa-mir-652,
hsa-mir-622, hsa-mir-510, hsa-mir-127, hsa-mir-27a, hsa-mir-641, hsa-mir-1909, hsa-mir-1246, hsa-mir-181d, hsa-mir-362, hsa-mir-182, hsa-mir-520d, hsa-mir-1181, hsa-mir-520f, hsa-mir-499a, hsa-mir-337, hsa-mir-502, hsa-mir-544b, hsa-mir-208a, hsa-mir-551a, hsa-mir-647, hsa-mir-2355, hsa-mir-1271, hsa-mir-378g, hsa-mir-3940, hsa-mir-1227,
hsa-mir-603, hsa-mir-378e, hsa-mir-718, hsa-mir-520e, hsa-mir-1202, hsa-mir-1183, hsa-mir-381, hsa-mir-323b, hsa-mir-17, hsa-mir-564, hsa-mir-526b, hsa-mir-211, hsa-mir-658, hsa-mir-922, hsa-mir-421, hsa-mir-575, hsa-mir-325, hsa-mir-654, hsa-mir-617, hsa-mir-527, hsa-mir-141, hsa-mir-518e, hsa-mir-668, hsa-mir-1290, hsa-mir-193a,
hsa-mir-361, hsa-mir-99a, hsa-mir-187, hsa-mir-193b, hsa-mir-10a, hsa-mir-491, hsa-mir-363, hsa-mir-30e, hsa-mir-488, hsa-mir-96, hsa-mir-149, hsa-mir-93, hsa-mir-646, hsa-mir-122, hsa-mir-125a, hsa-mir-591, hsa-let-7i, hsa-mir-422a, hsa-mir-300, hsa-mir-633, hsa-mir-657, hsa-mir-611, hsa-mir-602, hsa-mir-638, hsa-mir-2110,
hsa-mir-758, hsa-mir-135b, hsa-mir-548c, hsa-mir-374a, hsa-mir-208b, hsa-mir-98, hsa-mir-1471, hsa-mir-384, hsa-mir-662, hsa-mir-1231, hsa-mir-542, hsa-mir-487a, hsa-mir-624, hsa-mir-873, hsa-mir-628, hsa-mir-1180, hsa-mir-1229, hsa-mir-197, hsa-mir-202, hsa-mir-95, hsa-mir-621, hsa-mir-365a, hsa-mir-518f, hsa-mir-590, hsa-mir-489,
hsa-mir-577, hsa-mir-185, hsa-mir-507, hsa-mir-454, hsa-mir-487b, hsa-mir-324, hsa-mir-302c, hsa-mir-450b, hsa-mir-145, hsa-mir-411, hsa-mir-548b, hsa-mir-224, hsa-mir-1273c, hsa-mir-1469, hsa-mir-523, hsa-mir-544a, hsa-mir-451a, hsa-mir-18b, hsa-mir-29c, hsa-mir-642a, hsa-mir-132, hsa-let-7d, hsa-mir-378c, hsa-mir-432, hsa-mir-183,
hsa-mir-517c, hsa-mir-598, hsa-mir-320a, hsa-mir-345, hsa-mir-1207, hsa-mir-506, hsa-mir-497, hsa-mir-1236, hsa-mir-874, hsa-mir-582, hsa-mir-1179, hsa-mir-383, hsa-mir-449c, hsa-mir-500b, hsa-mir-635, hsa-mir-188, hsa-mir-503, hsa-mir-92b, hsa-mir-205, hsa-mir-204, hsa-mir-552, hsa-mir-196b, hsa-mir-136, hsa-mir-1305, hsa-mir-146b,
hsa-mir-636, hsa-mir-302e, hsa-mir-3148, hsa-mir-20a, hsa-mir-424, hsa-mir-23b, hsa-let-7e, hsa-mir-505, hsa-mir-297, hsa-mir-373, hsa-mir-378a, hsa-mir-571, hsa-mir-675, hsa-mir-885, hsa-mir-215, hsa-mir-409, hsa-mir-499b, hsa-mir-671, hsa-mir-663a, hsa-mir-1827, hsa-mir-365b, hsa-mir-655, hsa-mir-663b, hsa-mir-425, hsa-mir-661,
hsa-mir-569, hsa-mir-449b, hsa-mir-765, hsa-mir-223, hsa-mir-513b, hsa-mir-561, hsa-mir-1258, hsa-mir-130a, hsa-mir-134, hsa-mir-370, hsa-mir-99b, hsa-mir-451b, hsa-mir-517a, hsa-mir-21, hsa-mir-501, hsa-mir-378f, hsa-mir-767, hsa-mir-154, hsa-mir-493, hsa-mir-190a, hsa-mir-1247, hsa-mir-522, hsa-mir-25, hsa-mir-520b, hsa-mir-504,
hsa-mir-648, hsa-mir-570, hsa-mir-152, hsa-mir-431, hsa-mir-148b, hsa-mir-508, hsa-mir-449a, hsa-mir-372, hsa-mir-379, hsa-mir-513c, hsa-mir-378h, hsa-mir-589, hsa-mir-659, hsa-mir-10b, hsa-mir-323a, hsa-mir-1293, hsa-mir-100, hsa-mir-433, hsa-mir-601, hsa-mir-583, hsa-mir-200a, hsa-mir-28, hsa-mir-494, hsa-mir-142, hsa-mir-376b,
hsa-mir-519b, hsa-mir-382, hsa-mir-498, hsa-mir-711, hsa-mir-32, hsa-mir-369, hsa-mir-328, hsa-mir-1322, hsa-mir-34a, hsa-mir-186, hsa-mir-150, hsa-mir-625, hsa-mir-216a, hsa-mir-760, hsa-mir-614, hsa-mir-301a, hsa-mir-1299, hsa-mir-147a, hsa-mir-296, hsa-mir-34b, hsa-mir-539, hsa-mir-532, hsa-mir-448, hsa-mir-452, hsa-mir-519e,
hsa-mir-30a, hsa-mir-483, hsa-mir-1249, hsa-mir-605, hsa-mir-375, hsa-mir-378i, hsa-mir-1286, hsa-mir-490, hsa-mir-302f, hsa-mir-214, hsa-mir-200c, hsa-mir-217, hsa-mir-495, hsa-mir-210, hsa-mir-148a, hsa-mir-1301, hsa-mir-744, hsa-mir-146a, hsa-mir-938, hsa-mir-195, hsa-mir-627, hsa-mir-371a, hsa-mir-4306, hsa-mir-19a, hsa-mir-1245a,
hsa-mir-34c, hsa-mir-376c, hsa-let-7g, hsa-mir-520g, hsa-mir-642b, hsa-mir-378b, hsa-mir-1323, hsa-mir-27b, hsa-mir-708, hsa-mir-216b, hsa-mir-524, hsa-mir-944, hsa-mir-18a, hsa-mir-518c, hsa-mir-520a, hsa-mir-629, hsa-mir-302d, hsa-mir-198, hsa-mir-519d, hsa-mir-338, hsa-mir-1266, hsa-mir-592, hsa-mir-637, hsa-mir-619, hsa-mir-616,
hsa-mir-147b, hsa-mir-199b, hsa-mir-107, hsa-mir-30d, hsa-mir-518b, hsa-mir-567, hsa-mir-484, hsa-mir-133b, hsa-mir-1260a, hsa-mir-144, hsa-mir-15a, hsa-mir-557, hsa-mir-933, hsa-mir-130b, hsa-mir-632, hsa-mir-640, hsa-mir-485, hsa-mir-302b, hsa-mir-299, hsa-mir-595, hsa-mir-33a, hsa-mir-31, hsa-mir-650, hsa-mir-520h, hsa-mir-1275,
hsa-mir-377, hsa-mir-143, hsa-mir-29a, hsa-mir-126, hsa-mir-340, hsa-mir-374b, hsa-mir-346, hsa-mir-320e, hsa-mir-584, hsa-mir-330, hsa-mir-190b, hsa-mir-106a, hsa-mir-1297, hsa-mir-335, hsa-mir-212, hsa-mir-423, hsa-mir-1915, hsa-mir-301b, hsa-mir-106b, hsa-mir-574, hsa-mir-525, hsa-mir-935, hsa-mir-572, hsa-mir-769, hsa-mir-942,
hsa-mir-181c, hsa-mir-3186, hsa-mir-600, hsa-mir-298, hsa-mir-342, hsa-mir-2861, hsa-mir-612, hsa-mir-33b, hsa-mir-3151, hsa-mir-15b, hsa-mir-140, hsa-mir-221, hsa-mir-599, hsa-mir-302a, hsa-mir-30b, hsa-mir-1234, hsa-mir-22, hsa-mir-545, hsa-mir-610, hsa-mir-593, hsa-mir-596, hsa-mir-660, hsa-mir-455, hsa-mir-615, hsa-mir-1256,
hsa-mir-151a, hsa-mir-492, hsa-mir-410, hsa-mir-1296, hsa-mir-766, hsa-mir-331, hsa-mir-155, hsa-mir-326, hsa-mir-339, hsa-mir-511

microRNA set: Carcinoma embryonal
